Exhausted T(Tex) cell, Nasopharynx, Nasopharyngeal Cancer
Homo sapiens, CellMarker 2.0

Cell Ontology: CL:0011025
Papers: Comprehensive single-cell sequencing reveals the stromal dynamics and tumor-specific characteristics in the microenvironment of nasopharyngeal carcinoma. Nature communications 2021 (PMID 33750785)
Tissue: Nasopharynx
Condition: Nasopharyngeal Cancer

Marker genes (1):
- LAG3 (lymphocyte activating 3): experiment (PMID 33750785)
